Gene list: Sertoli cell-only syndrome
Species: Homo sapiens
Database: Enrichr library Rare Diseases AutoRIF ARCHS4 Predictions
Set type: genes associated with a disease
Resource: https://amp.pharm.mssm.edu/geneshot/

Genes (200):
AC130709.1, ACKR5, ACSBG2, ACTL7A, ACTL7B, ACTRT2, ADAM6, AKAP1, AKAP4, ALLC, ALMS1, AP2A1, AXDND1, BOD1L2, BPIFA3, C10orf120, C10orf62, C16orf78, C20orf141, C20orf173, C21orf140, C2orf78, C3orf22, CABS1, CALR3,
CAPZA3, CARM1, CBY2, CCDC185, CCDC188, CCDC196, CCDC54, CCDC9, CFAP144P1, CH507-42P11.2, CIMAP1D, CLPB, CPAP, CRISP2, CTA-246H3.8, CTB-134H23.2, CTC-441N14.4, DBIL5P, DCAF1, DDX4, DMRTB1, DNAJB8, DRICH1, DUSP21, EIF4G1,
ETNK2, FAM187B, FNDC8, FSCB, GARIN1B, GARIN3, GARIN4, GARIN5B, GARIN6, GIGYF2, GOLGA6B, GOLGA6D, GOLGA6L10, GOLGA6L2, GOLGA6L22, GOLGA6L5P, GOLGA6L6, GOLGA6L7, GTF2IP12, GTF2IP20, GTSF1L, H1-7, HMGB4, HOMER2P1, HSFY1P1,
HSPA1L, IQCF4P, IRGC, KIF2B, LELP1, LMNB2, LMNTD2, LRRC37A6P, LRRC74A, LRTM3, MARCHF10, MROH5, MS4A14, NSUN4, ODF1, ODF2, OR11K1P, OR2H1, OR7E101P, OR7E104P, OR7E156P, OXCT2, PCSK4, PGK2, PHF7,
PPP1R2C, PRM1, PRM2, PRM3, PRNT, PRR30, RAD21L1, RANGAP1, RGS22, RNASE11, RNF133, RNF148, RNF151, RP11-100G15.12, RP11-1023L17.2, RP11-104H15.12, RP11-114H24.2, RP11-1379J22.7, RP11-244K5.6, RP11-249L12.1, RP11-266L9.3, RP11-360D2.1, RP11-384K6.6, RP11-402G3.5, RP11-404K5.2,
RP11-457D20.2, RP11-486O13.5, RP11-526D8.7, RP11-566K19.5, RP11-578F21.4, RP11-613H2.1, RP11-727F15.14, RP11-798K23.3, RP11-848G14.5, RP11-98J23.1, RP13-254B10.1, RP4-816N1.8, SAXO1, SEPTIN4, SLC6A10P, SMCP, SMKR1, SOFU1, SOX30, SPACA4, SPANXN1, SPANXN5, SPATA3, SPATA31A1, SPATA31A3,
SPATA31A5, SPATA31A6, SPATA31C1, SPATA31C2, SPATA31D1, SPATA31D5P, SPATA31E1, SPATA31F1, SPATA31F2P, SPATC1, SPEM1, SPEM2, SPPL2C, SPZ1, SRRM5, SSMEM1, TBATA, TBC1D28, TBC1D3F, TCP11, TDRD10, TEKT5, TEX44, TEX55, TEX56P,
TMCO2, TMCO5B, TMEM191A, TMEM191C, TMEM31, TNP1, TPD52L3, TPPP2, TRIM28, TRIM42, TRMT5, TSKS, TSSK2, TSSK3, TSSK6, TTLL8, TXNDC2, U51561.1, UBE2U, UBL4B, UBQLN3, UBQLNL, YBX2, ZDHHC19, ZNF513
